# negative regulation of interleukin-12 production (GO:0032695)

Organism: Homo sapiens
Source: miEAA, GO Annotations mature

microRNAs (1):
- hsa-miR-21-5p
